microRNA: hsa-miR-503
Species: Homo sapiens
Database: miRecords validated targets

Validated targets (3):
- CCND1 (cyclin D1): PMID 19538740
- CCNE1 (cyclin E1): PMID 21220732
- CDC25A (cell division cycle 25A): PMID 21220732
